# PD148347

Organism: Homo sapiens
Source: Probes & Drugs

Targets (5):
- CYP1A2 (cytochrome P450 family 1 subfamily A member 2): biochemical pActivity 4.85
- CYP2C9 (cytochrome P450 family 2 subfamily C member 9): biochemical pActivity 4.4
- KMT2A (lysine methyltransferase 2A): biochemical pActivity 4.65
- MAPT (microtubule associated protein tau): biochemical pActivity 4.55
- MEN1 (menin 1): biochemical pActivity 4.65
